epithelial cilium movement involved in extracellular fluid movement
Canis lupus familiaris, Gene Ontology annotations

The directed, self-propelled movement of cilia of epithelial cells. Depending on the type of cell, there may be one or many cilia per cell. This movement is usually coordinated between many epithelial cells, and serves to move extracellular fluid.

Identifier: GO:0003351
Parent terms: is a cilium movement; is a extracellular transport; is a microtubule-based transport
Child terms with annotated genes: epithelial cilium movement involved in determination of left/right asymmetry (6); mucociliary clearance (1)
Aspect: biological process
Evidence codes: IBA biological aspect of ancestor; IEA electronic annotation

Genes annotated directly (3):
- ADCY10 (adenylate cyclase 10): involved in, IEA
- SPAG6 (sperm associated antigen 6): involved in, IEA
- CCDC40 (coiled-coil domain 40 molecular ruler complex subunit): involved in, IEA

Genes annotated directly: involved in, IBA; IEA (4):
DNAAF19 DNAAF2 DNAAF4 SPAG17

Further genes annotated to more specific terms (5):
- CCDC39 (coiled-coil domain 39 molecular ruler complex subunit)
- DNAAF11 (dynein axonemal assembly factor 11)
- LOC119868745 (oral-facial-digital syndrome 1 protein-like)
- ODAD4 (outer dynein arm docking complex subunit 4)
- OFD1 (OFD1 centriole and centriolar satellite protein)
